# PD119803

Organism: Homo sapiens
Source: Probes & Drugs

Targets (4):
- AVPR1A (arginine vasopressin receptor 1A): cellular pActivity 6.92
- AVPR2 (arginine vasopressin receptor 2): cellular pActivity 5.61
- SLC6A9 (solute carrier family 6 member 9): cellular pActivity 5.75
- SLC6A5 (solute carrier family 6 member 5): cellular pActivity 5.77
